Organism: Caenorhabditis elegans
Source: WormEnrichr library Anatomic Associations WormBase 2018
Set type: genes associated with an anatomical structure

Genes (29):
- che-2 (WD_REPEATS_REGION domain-containing protein)
- che-13 (Intraflagellar transport protein che-13)
- nphp-1 (Nephrocystin-1-like protein)
- mab-21 (Protein male abnormal 21)
- mec-6 (Mechanosensory abnormality protein 6)
- eat-20 (Abnormal pharyngeal pumping eat-20)
- bbs-2 (BBSome complex member bbs-2)
- ins-2 (putative insulin-like peptide beta-type 2)
- klp-6 (Kinesin-like protein)
- gly-2 (Alpha-1,6-mannosylglycoprotein 6-beta-N-acetylglucosaminyltransferase)
- mab-3 (Protein male abnormal 3)
- osm-12 (BBSome complex member bbs-7)
- bbs-1 (BBSome complex member BBS1)
- osm-9 (Ion transport domain-containing protein)
- arl-13 (ADP-ribosylation factor-like protein 13B)
- ldb-1 (LIM domain-binding protein 1;LIM interaction domain-containing protein)
- cwp-5 (Coexpressed With Polycystins)
- bbs-5 (BBSome complex member bbs-5)
- sop-3 (Mediator complex subunit 1;Mediator of RNA polymerase II transcription subunit 1.1)
- lov-1 (Location of vulva defective 1)
- atp-2 (ATP synthase subunit beta, mitochondrial)
- osm-5 (Intraflagellar transport protein 88 homolog)
- stam-1 (Signal transducing adapter molecule 1)
- pkd-2 (Polycystin-2)
- nphp-4 (uncharacterized protein)
- unc-130 (Forkhead box protein unc-130)
- arl-6 (ADP-ribosylation factor-like protein 6)
- mab-20 (Semaphorin-2A)
- bbs-8 (Tetratricopeptide repeat protein 8)

Gene list: R3BL(WBbt:0004034)
